FAM103A1
Homo sapiens, miEAA, NPInter mature

microRNAs (37):
hsa-miR-106a-3p hsa-miR-106b-3p hsa-miR-10b-3p hsa-miR-1294 hsa-miR-140-3p hsa-miR-17-3p hsa-miR-181c-3p hsa-miR-186-3p hsa-miR-194-5p hsa-miR-202-3p hsa-miR-22-3p hsa-miR-224-3p hsa-miR-27a-3p hsa-miR-27b-3p hsa-miR-29a-3p hsa-miR-3065-3p hsa-miR-3119 hsa-miR-3133 hsa-miR-3140-3p hsa-miR-3156-5p hsa-miR-3185 hsa-miR-320a-3p hsa-miR-320b hsa-miR-320c hsa-miR-320d
hsa-miR-376a-5p hsa-miR-4303 hsa-miR-433-3p hsa-miR-4458 hsa-miR-4500 hsa-miR-494-3p hsa-miR-519d-3p hsa-miR-544b hsa-miR-548b-3p hsa-miR-759 hsa-miR-9-3p hsa-miR-98-5p
